GO term: vegetative phase change
Species: Arabidopsis thaliana
Database: Gene Ontology annotations
Description: Any process involved in the transition of a plant from a juvenile phase of vegetative development to an adult phase of vegetative development.
Identifier: GO:0010050
Parent terms: is a post-embryonic development
Aspect: biological process
Evidence codes: IBA biological aspect of ancestor; IGI genetic interaction; IMP mutant phenotype

Genes annotated directly (7):
- AGO7 (Argonaute family protein): acts upstream of or within, IMP PMID:16682356
- ARF4 (auxin response factor 4): acts upstream of or within, IGI with AGO7 PMID:16818444
- DCL4 (dicer-like 4): acts upstream of or within, IMP PMID:16129836
- ETT (Transcriptional factor B3 family protein / auxin-responsive factor AUX/IAA-like protein): acts upstream of or within, IMP PMID:16682356; IGI with AGO7 PMID:16818444 | involved in, IBA
- KIN10 (SNF1 kinase homolog 10): acts upstream of or within, IMP PMID:17671505
- SGS3 (XS domain-containing protein / XS zinc finger domain-containing protein-like protein): acts upstream of or within, IMP PMID:15466488
- SQN (peptidyl-prolyl cis-trans isomerase / cyclophilin-40 (CYP40) / rotamase): acts upstream of or within, IMP PMID:11264535
